# acryloyl-CoA reductase (NADPH) activity

Organism: Escherichia coli K-12
Source: Gene Ontology annotations
Aspect: molecular function
Evidence codes: IBA biological aspect of ancestor; IDA direct assay; IEA electronic annotation

Catalysis of the reaction: acryloyl-CoA + NADPH + H+ = propionyl-CoA + NADP+.

Genes annotated directly (1):
- yhdH (acrylyl-CoA reductase): enables, IDA PMID:23955006; IEA; IBA

Identifier: GO:0043957
Synonyms: acrylyl-CoA reductase (NADPH) activity
Parent terms: is a oxidoreductase activity, acting on the CH-CH group of donors, NAD or NADP as acceptor
